Organism: Mus musculus (genes given as human orthologs)
Source: Harmonizome
observed phenotypes of transgenic mice collected from mouse phenotyping studies

ADGRV1, ATP2B2, ESPN, GATA3, POU4F3, SOD1 (pillar cell degeneration; degeneration or loss of the supporting cells that form the inner and outer walls of the tunnel in the organ of Corti (Mammalian Phenotype Ontology, MP_0004586))
CTSK, LAMC2, NGFR, NTRK1, PTPN6 (ulcerated paws; inflammatory, often suppurating lesions on the paws; often become necrotic (Mammalian Phenotype Ontology, MP_0000578))
EFNB2, FOXI1, LMX1A, SLC26A4, VANGL2 (dilated endolymphatic sac; stretched or widened aperture of the luminal space of the endolymphatic sac (Mammalian Phenotype Ontology, MP_0006014))
TDRD7 (optic neuropathy)
GLI3, HOXA13, JAG2, SFN, TBX3 (abnormal foot plate morphology; any structural anomaly of the distal elements of the developing limb of vertebrates that will give rise to the pedal appendages (e.g. hand, foot, paw) (Mammalian Phenotype Ontology, MP_0004576))
PAX8 (absent endometrium; absence of the glandular mucous membrane lining of the uterine cavity that is hormonally responsive during the estrous/menstrual cycle and during pregnancy (Mammalian Phenotype Ontology, MP_0009224))
DMRTA2, LEF1, LHX2 (absent hippocampus; missing convoluted brain structure below the cerebral hemispheres; forms part of the limbic system (Mammalian Phenotype Ontology, MP_0000809))
PAX2 (absent semicircular canal ampulla; absence of the spherical enlargement at the base of each semicircular canal where they connect with the utricle, containing the crista ampullaris which detects movement of the fluid within the canals (Mammalian Phenotype Ontology, MP_0009262))
PDX1, PTF1A, RDH10, SOX17 (absent pancreas; absence of the organ that secretes pancreatic juice into the duodenum and secretes glucagon and insulin into the bloodstream (Mammalian Phenotype Ontology, MP_0003655))
PNP (abnormal purine-nucleoside phosphorylase activity; anomaly in the ability to catalyze the reaction: purine nucleoside + phosphate = purine + alpha-D-ribose 1-phosphate (Mammalian Phenotype Ontology, MP_0011595))
CP, GAST, SLC40A1 (increased circulating unsaturated transferrin level; increase in the concentration of transferrin that is not saturated (bound) with iron; this represents the reserve capacity of transferrin and is often measured by the Unsaturated Iron Binding Capacity (UIBC) test (Mammalian Phenotype Ontology, MP_0011896))
LBX1, PAX3 (absent hypaxial muscle; absence of the muscles derived from the lateral myotome and lateral portion of the dermomyotome; these include the thoracic intercostal and abdominal muscles, limb muscles and superficial back muscles, as well as the diaphragm and the tip of the tongue (Mammalian Phenotype Ontology, MP_0006284))
HEXB (enlarged caput epididymis; increase in the average size of the head of the epididymis (Mammalian Phenotype Ontology, MP_0009249))
CYP11B2 (increased urine progesterone level; an increased amount of progesterone in the urine compared to the normal state (Mammalian Phenotype Ontology, MP_0011546))
INHBA (enlarged external male genitalia; increased size of the external masculine genital organs, including the penis and scrotum (Mammalian Phenotype Ontology, MP_0009200))
ASL, TWIST2, ZMPSTE24 (epidermal atrophy; acquired diminution of the size of epidermal layer of the skin, associated with wasting as from death and reabsorbtion of cells, diminished cellular proliferation, decreased cellular volume, pressure, ischemia, malnutrition, reduced function or malfunction, or hormonal changes (Mammalian Phenotype Ontology, MP_0001221))
CACNA1S, FLT4, FOXC2, NEU1, NGFR, PTPN6 (extremity edema; an accumulation of serous fluid in the limbs, paws and tail (Mammalian Phenotype Ontology, MP_0003201))
PLEC (abnormal skin exfoliation; anomaly in the process of detachment and shedding of superficial cells of a skin epithelium (Mammalian Phenotype Ontology, MP_0009473))
SAFB (oviduct atrophy; acquired diminution of the size of the oviduct associated with wasting as from death and reabsorbtion of cells, diminished cellular proliferation, decreased cellular volume, pressure, ischemia, malnutrition, reduced function or malfunction, or hormonal changes (Mammalian Phenotype Ontology, MP_0009064))
VSX2 (abnormal optic fissure morphology; any structural anomaly of the ventral groove formed by invagination of the optic cup and its stalk by vascular mesenchyme from which the hyaloid vessels develop; a transient gap in the ventral margin of the developing optic cup that eventually closes to complete the eye wall inferiorly and enclose the hyaloid vessels in a canal in the optic stalk (Mammalian Phenotype Ontology, MP_0012534))
CUL4B, MECP2, RLIM, TSIX, XIST (abnormal dosage compensation; anomaly in the process of compensating for the two-fold variation in X:autosome chromosome ratios between sexes by a global activation or inactivation of all, or most of, genes on one or both of the X chromosomes (Mammalian Phenotype Ontology, MP_0010381))
MET, SIX1 (absent diaphragm; absence of the thin musculomebranous barrier that separates the abdominal and thoracic cavities; these muscles often used for breathing control (Mammalian Phenotype Ontology, MP_0011883))
CCBE1, FLT4, GJB2, VEGFC (absent lymphatic vessels; absence of the network of vessels which carries lymph around the body (Mammalian Phenotype Ontology, MP_0010194))
AIRE, JAK3, RAG2 (absent hassall's corpuscle; absence of the small spherical bodies of epithelial cells found in the medulla of the thymus, that are arranged in a concentric pattern around clusters of degenerating lymphocytes, eosinophils and macrophages (Mammalian Phenotype Ontology, MP_0009540))
PAX6, TFAP2A (absent snout; absence of the anterior facial part of the face or muzzle containing the oral and nasal regions (Mammalian Phenotype Ontology, MP_0000450))
EYA1, MSX1 (absent premaxilla; missing anterior and interior portion of the maxilla (Mammalian Phenotype Ontology, MP_0000090))
CELSR1, EGFR, TIMP3, VANGL2 (dilated terminal bronchiole tubes; stretched or widened aperture of the luminal space of the terminal lung buds (Mammalian Phenotype Ontology, MP_0006026))
CD36, CLOCK, FGFR2, DDI2 (abnormal glucose absorption; any anomaly in the ability of the small intestine to absorb glucose into the bloodstream (Mammalian Phenotype Ontology, MP_0001669))
F11, KLKB1, MGAT4B, TXNIP (abnormal partial thromboplastin time; Increased time to coagulation in the partial thromboplastin time (PTT) test, a measure of the intrinsic and common coagulation pathways. Phospholipid, and activator, and calcium are mixed into an anticoagulated plasma sample, and the time is measured until a thrombus forms. (Human Phenotype Ontology, HP_0003645))
ADAMTS1, SCARB2 (ureteropelvic junction obstruction; Blockage of urine flow from the renal pelvis to the proximal ureter. (Human Phenotype Ontology, HP_0000074))

Collection: MPO Gene-Phenotype Associations
